Disease: exudative vitreoretinopathy
Species: Caenorhabditis elegans
Database: Alliance of Genome Resources disease annotations
Description: A retinal vascular disease characterized by the prevention of blood vessel formation at the edges of the retina and the hemorrhage of the blood vessels in the retina.
Identifier: DOID:0050535
Synonyms: familial exudative vitreoretinopathy; FEVR
Parent terms: is a retinal vascular disease; is a Hereditary Eye Diseases; is a Eye Abnormalities
Child terms with annotated genes: exudative vitreoretinopathy 7 (1); exudative vitreoretinopathy 1 (2)
Evidence codes: IEA electronic annotation

Associated genes (3):
- cfz-2 (Frizzled-2): implicated via orthology, IEA based on Fzd4 (Mmu)
- lin-17 (Frizzled-4): implicated via orthology, IEA based on Fzd4 (Mmu)
- hmp-2 (Armadillo/beta-catenin-like repeat protein;Beta-catenin-like protein hmp-2): implicated via orthology, IEA based on Ctnnb1 (Mmu)
